iModulon: Uncharacterized-7 iModulon
Species: Pseudomonas aeruginosa PAO1
Database: iModulonDB, dataset precise364
Category: Uncharacterized
Method: independent component analysis of an RNA expression compendium
Expression variance explained: 0.40%

Member genes:
- exoT (PA0044): exoenzyme T [Function unknown]
- fha1 (PA0081): Fha domain-containing protein [Signal transduction mechanisms]
- PA0082: hypothetical protein [Function unknown]
- PA0111: hypothetical protein [Function unknown]
- PA0169: hypothetical protein [Signal transduction mechanisms]
- PA0179: two-component response regulator [Transcription]
- exbD1 (PA0199): biopolymer transport protein ExbD [Intracellular trafficking, secretion, and vesicular transport]
- PA0449: acyl-CoA thioesterase [Lipid transport and metabolism]
- creC (PA0464): sensory histidine kinase CreC [Signal transduction mechanisms]
- PA0563: hypothetical protein [Function unknown]
- PA0605: ABC transporter permease [Amino acid transport and metabolism]
- prtR (PA0611): HTH-type transcriptional regulator PrtR [Transcription]
- PA0659: hypothetical protein [Cell motility]
- vreI (PA0675): ECF sigma factor VreI [Transcription]
- PA0714: hypothetical protein
- PA1090: hypothetical protein [Cell wall/membrane/envelope biogenesis]
- PA1153: hypothetical protein [Transcription]
- napE (PA1177): nitrate reductase protein NapE [Energy production and conversion]
- PA1545: hypothetical protein
- PA1624: hypothetical protein [Cell wall/membrane/envelope biogenesis]
- kdpA (PA1633): potassium-transporting ATPase subunit A [Inorganic ion transport and metabolism]
- popB (PA1708): translocator protein PopB [Function unknown]
- popD (PA1709): translocator outer membrane protein PopD [Function unknown]
- PA1752: 2-dehydropantoate 2-reductase [Coenzyme transport and metabolism]
- PA1909: hypothetical protein [Function unknown]
- PA2146: hypothetical protein
- PA2205: hypothetical protein
- PA2225: hypothetical protein
- PA2280: hypothetical protein [Function unknown]
- PA2376: transcriptional regulator [Transcription]
- pvdF (PA2396): pyoverdine synthetase F [Nucleotide transport and metabolism]
- PA2550: acyl-CoA dehydrogenase [Lipid transport and metabolism]
- PA2571: two-component sensor [Signal transduction mechanisms]
- PA2756: hypothetical protein
- PA3046: hypothetical protein [Function unknown]
- metG (PA3482): methionine--tRNA ligase [Translation, ribosomal structure and biogenesis]
- PA3483: hypothetical protein [Function unknown]
- PA3594: transcriptional regulator [Transcription]
- birA (PA4280): biotin--protein ligase [Coenzyme transport and metabolism]
- recB (PA4284): exodeoxyribonuclease V subunit beta [Replication, recombination and repair]
- sspB (PA4427): ClpXP protease specificity-enhancing factor [Function unknown]
- sspA (PA4428): stringent starvation protein A [Post-translational modification, protein turnover,and chaperones]
- PA4595: ABC transporter ATP-binding protein [Function unknown]
- hflC (PA4941): protease subunit HflC [Post-translational modification, protein turnover,and chaperones]
- PA4963: hypothetical protein [Function unknown]
